Organism: Homo sapiens
Source: miEAA, miRPathDB Reactome mature

microRNAs (2):
hsa-miR-34a-5p, hsa-miR-205-5p

microRNA set: PECAM1 interactions
